abnormality of adrenal morphology
Homo sapiens, Harmonizome dataset HPO Gene-Disease Associations

Any structural anomaly of the adrenal glands. (Human Phenotype Ontology, HP_0011732)

Link: http://compbio.charite.de/hpoweb/showterm?id=HP:0011732
Set type: phenotype
Association: gene-phenotype associations by mapping disease genes to disease phenotypes
Measurement: association by data aggregation

Genes (42):
MEN1, HYLS1, GLI3, KCNQ1OT1, LMNA, CYP11B1, CDKN1C, SDHD, H19, ZMPSTE24, CHEK2, IDH1, CILK1, BMP4, PRKAR1A, NR0B1, IDH2, HSD3B2, GNAS, APC, WASHC5, TBC1D7, PRKACA, NSD1, KCNJ5,
SDHB, PDE11A, GK, SIX3, LIPA, PTEN, NSDHL, PDE8B, TP53, SDHC, WNT4, MDM2, MKS1, WNT3, PEX1, POR, TBX19
